Organism: Rattus norvegicus
Source: MSigDB C2, Enrichment Map gene sets
Note: members projected from human orthologs

Genes (30):
Chuk, Ifna1l1, Ifnb1, Ikbkb, Il1a, Il1b, Il1r1, Il1rap, Il1rn, Il6, Irak1, Irak2, Irak3, Jun, Map2k3, Map2k6, Map3k1, Map3k14, Map3k7, Mapk14, Mapk8, Myd88, Nfkb1, Nfkbia, Rela,
Tgfb1, Tgfb2, Tgfb3, Tnf, Traf6

Pathway: BIOCARTA_IL1R_PATHWAY
